Organism: Homo sapiens
Source: ChEA3 tissue library, pancreas
Content: genes co-expressed with the factor in samples of this tissue

Co-expressed genes (300):
LRRN1, MEX3A, COL4A5, LAMB1, KDM5B, ADAMTS7, PCDHB2, SCUBE3, ARID3B, IGF2BP1, NLGN4X, COL4A6, SBK1, FRAS1, CLDN6, HEPH, ANOS1, KDM6A, PLCG1, LAMA1, ARID3A, DBN1, FGD6, HIC2, TYRO3,
IGSF3, FRMD4A, EFEMP2, AC104131.1, ATXN7L3, PCDHGB4, SOX11, DPY19L3, SEMA6C, CDH2, FZD5, CDH6, ENC1, ADAMTS16, ADGRL3, FARP1, CD276, AMOT, FSTL1, MOXD1, PXDN, ASAP3, GPR161, TSPAN14, IGDCC3,
NINL, CGN, TRIM24, DCHS1, IFT140, TGIF2, CNTNAP2, LLGL1, COL18A1, CADM4, FREM2, TNFRSF10B, FOXA1, BRSK1, NYNRIN, PTPRG, ZMYM3, SPTAN1, HSPG2, EFS, DNMT3A, FBLN1, EPHA6, CCDC8, SMO,
CRACD, ADGRA3, TEAD2, SERPINH1, TBC1D16, GPC6, VEZT, SSC4D, PCBP4, SEMA4C, OLFML3, LYPD6, GATA6, MFAP2, PURG, PRR5-ARHGAP8, TMEM178A, ZNF618, SH3PXD2B, PBX2, P3H1, CBX2, EXOC7, ADGRL2, SLC2A3,
MMP15, ZNF423, KDM2B, PTK7, RASSF9, NES, EPHB4, SEMA6A, NRXN3, VANGL2, JAG1, KEL, GUCY1A2, RHOU, CCN2, PLCD1, VWCE, TCF7L1, AUTS2, LYPD1, SOX4, IGDCC4, FGFR4, RP11-344E13.1, EMID1,
FIGNL2, FBN3, AGPAT4, ZNF609, CDH3, GPC4, CPXM1, FGFR2, SLC7A7, RBPMS, BMP1, SERINC5, SPMIP5, MARCKSL1, ANKRD1, PRDM16, CLSTN3, NREP, GTF2IP4, HTR1E, EVC, FBXL7, DCAF5, LIN28B, ADCY6,
SEPTIN8, CTNND2, RAD1P2, SMIM10L2A, PHC1, ZBTB46, LIN28A, TET3, DSC2, PLEKHA8, FZD7, CUX2, NCKAP5L, WDR86, FZD2, RBMS1, LRRN2, GPC2, CASK, MAN2B1, DIPK2A, FBLIM1, TCF3, GATA4, FKBP10,
CTD-2005D20.1, LYPD6B, SALL4, NUAK1, NRG3, SMIM10L2B, FILIP1L, MAGED4B, ROR2, LARGE1, INPPL1, TSPAN6, GTF2I, DPYSL3, IGF2, REC8, ABL1, RAB11FIP4, LRIG3, COL4A2, ITSN1, PDE7A, GASK1B, NLGN2, HMGA2,
FN1, SHF, LDB1, TUBB2B, PABPC4L, ACSS3, APOE, TSPAN18, SP8, EPHA1, CRAMP1, QPRT, PRICKLE1, MED12, ARL5B, CDKN2B, AASS, YPEL4, SPHK2, SSBP3, IGLON5, SKIL, CCDC60, MOV10, PCDHB5,
RNF44, TTYH3, SLIT3, MYH10, LHFPL1, LAMB2, PCDHGA11, ULK1, BMP2, SETD5, WNK2, PLEKHG4B, ACVR2B, NUAK2, TIAM2, SERPINA11, ANKS1A, ARHGEF17, ZNF608, NHSL1, ISX, TUBB3, FAM131B, PCDHA10, MAGI1,
MYCN, ECE1, POFUT2, E2F5, NXPH2, CHD4, PLD1, CADM3, TTYH1, TEAD3, PCGF3, DOT1L, CACNB3, CLDN19, SLC22A23, CTTNBP2NL, ARHGAP42P2, HABP2, GABRA2, NR6A1, CCDC120, SLCO2A1, NRK, PIK3C2B, RP11-350D17.3,
KALRN, PRTG, PKDCC, MVB12B, ZNF703, KDM6B, EVL, LMBR1L, GPRC5C, LIMD2, DCAF12L2, NT5DC2, KDM4B, RCOR2, MEGF8, TMEM94, PATZ1, ROBO1, COL26A1, B4GALNT4, SALL1, KIAA0930, HYAL2, THBS3, SLC35E2B

Transcription factor: ZNF532 (zinc finger protein 532)
